GO term: COPII-coated vesicle cargo loading
Species: Xenopus laevis
Database: Gene Ontology annotations
Description: The formation of a macromolecular complex between the COPII coat proteins and proteins and/or lipoproteins that are going to be transported by the COPII vesicle to the Golgi.
Identifier: GO:0090110
Synonyms: cargo loading into COPII vesicle; cargo loading into COPII-coated vesicle; cargo selection into COPII-coated vesicle
Parent terms: is a vesicle cargo loading; is a intracellular transport; part of COPII-coated vesicle budding
Aspect: biological process
Evidence codes: ISS sequence or structural similarity

Genes annotated directly (1):
- scap.S (SREBF chaperone S homeolog): acts upstream of or within, ISS
